Organism: Homo sapiens
Source: Enrichr library BioPlex 2017
Set type: proteins that physically interact with the named protein or belong to its complex
Resource: http://bioplex.hms.harvard.edu/

Genes (35):
CDC25A, TESPA1, CDCA7, SAMD4A, PAK5, CGN, STAC, MDM4, CIMIP4, PRICKLE3, REEP1, FAM163A, RALGPS2, FAM53C, SMTNL2, BRAF, RAB11FIP1, NKD2, SSH1, ANKRD55, CRTC2, ZNF397, SPATA13, PLEKHG5, ENTREP1,
ABLIM1, PAK6, SFN, CDC25B, SAMD4B, KIAA0930, RIN1, DMTN, EPB41L2, TFEB

Gene set: YWHAZ
